Organism: Drosophila melanogaster
Source: TransmiR v3, ChIP-seq

Level 1: binding at a predicted promoter (155):
dme-mir-318, dme-mir-9383, dme-mir-9382, dme-mir-9377, dme-mir-2494, dme-mir-9373, dme-mir-1009, dme-mir-311, dme-mir-92a, dme-mir-312, dme-mir-9372, dme-mir-184, dme-mir-2279, dme-mir-3644, dme-mir-4969, dme-mir-9c, dme-mir-252, dme-mir-9380, dme-mir-275, dme-mir-125, dme-mir-988, dme-mir-4974, dme-mir-11182, dme-mir-9385, dme-mir-4954,
dme-mir-929, dme-mir-2535b, dme-mir-4919, dme-mir-993, dme-mir-193, dme-mir-4971, dme-mir-965, dme-mir-308, dme-mir-4972, dme-mir-1013, dme-mir-10404, dme-mir-34, dme-mir-9370, dme-mir-283, dme-mir-4980, dme-mir-2493, dme-mir-9378, dme-mir-2491, dme-mir-4911, dme-mir-8, dme-mir-284, dme-mir-3645, dme-mir-4914, dme-mir-277, dme-mir-967,
dme-mir-970, dme-mir-4977, dme-mir-1006, dme-mir-2498, dme-mir-2a-2, dme-mir-4942, dme-mir-1012, dme-mir-954, dme-mir-4918, dme-mir-4960, dme-mir-2500, dme-mir-4957, dme-mir-303, dme-mir-4958, dme-mir-310, dme-mir-304, dme-mir-996, dme-mir-279, dme-mir-4952, dme-mir-31a, dme-mir-2495, dme-mir-281-2, dme-mir-986, dme-mir-4949, dme-mir-4975,
dme-mir-3641, dme-mir-4956, dme-mir-9388, dme-mir-2501, dme-mir-11, dme-mir-997, dme-mir-2492, dme-mir-998, dme-mir-9374, dme-mir-1010, dme-mir-982, dme-bantam, dme-mir-9381, dme-mir-100, dme-mir-4987, dme-mir-4953, dme-mir-2b-1, dme-mir-991, dme-mir-4968, dme-mir-3642, dme-mir-4943, dme-mir-2b-2, dme-mir-995, dme-mir-9b, dme-mir-13b-2,
dme-mir-992, dme-mir-7, dme-mir-1005, dme-mir-1007, dme-mir-4913, dme-mir-307a, dme-mir-375, dme-mir-4945, dme-mir-994, dme-mir-980, dme-mir-2a-1, dme-mir-2496, dme-mir-190, dme-mir-4961, dme-mir-1008, dme-mir-4955, dme-mir-4962, dme-mir-1016, dme-mir-281-1, dme-mir-9371, dme-mir-4970, dme-mir-9375, dme-mir-276a, dme-mir-278, dme-mir-305,
dme-mir-4948, dme-mir-4984, dme-mir-3643, dme-mir-9379, dme-mir-2283, dme-mir-12, dme-mir-92b, dme-mir-4978, dme-mir-2489, dme-mir-4964, dme-mir-999, dme-mir-966, dme-mir-4965, dme-mir-313, dme-mir-14, dme-mir-2281, dme-mir-4985, dme-mir-1003, dme-let-7, dme-mir-282, dme-mir-4912, dme-mir-33, dme-mir-79, dme-mir-2282, dme-mir-4951,
dme-mir-1015, dme-mir-306, dme-mir-4940, dme-mir-9384, dme-mir-4967

Transcription factor: Rbp1 (RNA-binding protein 1)
